Disease: Dyskeratosis Congenita
Species: Homo sapiens
Database: DisGeNET, all sources
UMLS: C0265965
Class: Disease or Syndrome

Score 0.3 or more (16):
DKC1, TINF2, TERC, RTEL1, PARN, WRAP53, CTC1, TERT, USB1, NPM1, NOP10, NHP2, GAR1, NAF1, ACD, STN1

Score 0.1 to 0.3 (3):
TP53, RMND5B, RTEL1-TNFRSF6B

Score below 0.1, mostly text-mined (38):
RPS19, TERF1, CD34, TPP1, RMRP, SHQ1, AR, ATR, RUNX1, MS4A1, CSF2, CSF3, DDX11, EPO, ETV6, GH1, HBG2, PPP1R1A, ST14, TERF2, TPH1, TBPL1, TECR, CBX3, SBDS,
KRT20, PUS7, RNPC3, PRDM8, HPSE2, TENT4B, GRHL2, BRIP1, MLIP, DNAJC21, TRUB1, RNA28SN5, AK6
